Gene list: PMC8099911-41467 2021 22828 MOESM5 ESM.xlsx-Plasmid source-ARID3A 1 ARID3A
Species: Homo sapiens
Database: Enrichr library Rummagene transcription factors
Study: PMC8099911
Set type: gene sets mined from supplementary tables of open-access papers
Resource: https://rummagene.com/

Genes (54):
TFAP2C, MAZ, MAFK, FOXA3, SPTBN1, MYB, E2F1, BHLHE40, ARID5A, MAFB, NHLH1, CEBPA, TBP, FOXJ1, SP1, UTF1, RORA, ZSCAN4, GCM1, CEBPD, CTCF, HNF4A, NKX3-1, RUNX2, RELB,
TCL1A, ZBTB14, NFATC1, NRF1, SALL4, REM2, PBX1, REST, MITF, FOXG1, RREB1, RFX3, ZBTB33, EOMES, INSM1, NFIL3, NR2F1, FOXD3, HIC1, USF1, ARNT, BCL6, FLI1, RARB, NR5A2,
PLAGL1, IRF1, NFYA, ELK1
